Structure: larval Drosulfakinin neuron of pars intercerebralis
Species: Drosophila melanogaster
Database: Alliance of Genome Resources curated wild-type expression
Description: Drosulfakinin neuron with its soma in the larval pars intercerebralis. These neurons are a subset of the insulin secreting cells (Soderberg et al., 2012).
Identifier: FBbt:00049002
Synonyms: larval DSK cell of PI
Parent terms: is a larval Drosulfakinin neuron; is a larval insulin secreting cell of pars intercerebralis

Genes expressed here (1):
- Dsk (Drosulfakinin): (third instar larval stage, in situ reporter) PMID:18365028
